# CAMK2B (calcium/calmodulin dependent protein kinase II beta)

Organism: Homo sapiens
Source: KEA3, mentha library
Content: binding partners from mentha

Interacting proteins (63):
- PPP5C (protein phosphatase 5 catalytic subunit)
- MVP (major vault protein)
- KRTAP1-1 (keratin associated protein 1-1)
- DGUOK (deoxyguanosine kinase)
- HSP90AB1 (heat shock protein 90 alpha family class B member 1)
- NINL (ninein like)
- RAP2B (RAP2B, member of RAS oncogene family)
- AP5B1 (adaptor related protein complex 5 subunit beta 1)
- KRTAP19-5 (keratin associated protein 19-5)
- TKT (transketolase)
- KRTAP10-9 (keratin associated protein 10-9)
- SMYD3 (SET and MYND domain containing 3)
- SEMA4G (semaphorin 4G)
- MAD2L2 (mitotic arrest deficient 2 like 2)
- FAM171A2 (family with sequence similarity 171 member A2)
- HAX1 (HCLS1 associated protein X-1)
- MORF4L2 (mortality factor 4 like 2)
- SPRYD7 (SPRY domain containing 7)
- MRPL11 (mitochondrial ribosomal protein L11)
- SUMO1P1 (SUMO1 pseudogene 1)
- POP5 (POP5 ribonuclease P/MRP subunit)
- KRTAP10-11 (keratin associated protein 10-11)
- YWHAB (tyrosine 3-monooxygenase/tryptophan 5-monooxygenase activation protein beta)
- PHKB (phosphorylase kinase regulatory subunit beta)
- RBM42 (RNA binding motif protein 42)
- ACTN4 (actinin alpha 4)
- TNPO3 (transportin 3)
- NUFIP1 (nuclear FMR1 interacting protein 1)
- ATXN1 (ataxin 1)
- THRB (thyroid hormone receptor beta)
- DUS1L (dihydrouridine synthase 1 like)
- RNF4 (ring finger protein 4)
- HSP90AA1 (heat shock protein 90 alpha family class A member 1)
- CAMK2B (calcium/calmodulin dependent protein kinase II beta)
- MORF4L1 (mortality factor 4 like 1)
- MGAT5B (alpha-1,6-mannosylglycoprotein 6-beta-N-acetylglucosaminyltransferase B)
- ASAH1 (N-acylsphingosine amidohydrolase 1)
- MED18 (mediator complex subunit 18)
- RBPMS (RNA binding protein, mRNA processing factor)
- KRTAP19-3 (keratin associated protein 19-3)
- RBFOX2 (RNA binding fox-1 homolog 2)
- CCM2L (CCM2 like scaffold protein)
- TTC5 (tetratricopeptide repeat domain 5)
- CDC37 (cell division cycle 37, HSP90 cochaperone)
- TNPO2 (transportin 2)
- KRT86 (keratin 86)
- ARSA (arylsulfatase A)
- RXRG (retinoid X receptor gamma)
- ACOT7 (acyl-CoA thioesterase 7)
- ARMC1 (armadillo repeat containing 1)
- RPL11 (ribosomal protein L11)
- CAMK2D (calcium/calmodulin dependent protein kinase II delta)
- PKM (pyruvate kinase M1/2)
- PLAC8 (placenta associated 8)
- KRTAP6-2 (keratin associated protein 6-2)
- NDUFA8 (NADH:ubiquinone oxidoreductase subunit A8)
- KRTAP19-7 (keratin associated protein 19-7)
- CAMK2G (calcium/calmodulin dependent protein kinase II gamma)
- DNAAF2 (dynein axonemal assembly factor 2)
- LIPH (lipase H)
- CAMK2A (calcium/calmodulin dependent protein kinase II alpha)
- POLR3C (RNA polymerase III subunit C)
- PNKP (polynucleotide kinase 3'-phosphatase)
